Organism: Homo sapiens
Source: miEAA, NPInter mature

microRNAs (1):
- hsa-miR-21-3p

microRNA set: CCL1
